Gitelman syndrome
Mus musculus, Alliance of Genome Resources disease annotations

A renal tubular transport disease that is has material basis in mutations in genes that produce proteins involved in the kidneys' reabsorption of salt (sodium chloride or NaCl) from urine back into the bloodstream, thus impairing the kidneys' ability to reabsorb salt, leading to the loss of excess salt in the urine (salt wasting).

Identifier: DOID:0050450
Synonyms: familial hypokalemia hypomagnesemia; Gitelman's syndrome; GTLMNS; potassium and magnesium depletion; primary renotubular, hypokalemia-hypomagnesemia with hypocalciuria; SLC12A3-related condition
Parent terms: is a autosomal recessive disease; is a syndrome; is a renal tubular transport disease
Evidence codes: IEA electronic annotation; TAS traceable author statement

Associated genes (5):
- Slc12a3 (solute carrier family 12, member 3): implicated, TAS (Slc12a3<tm1Ges>) PMID:9786924; TAS PMID:36370249 | implicated via orthology, IEA based on SLC12A3 (Hsa)
- Wnk4 (WNK lysine deficient protein kinase 4): implicated, TAS (Wnk4<tm1Pfi>) PMID:22550170
- Clcnka (chloride channel, voltage-sensitive Ka): implicated via orthology, IEA based on CLCNKB (Hsa)
- Clcnkb (chloride channel, voltage-sensitive Kb): implicated via orthology, IEA based on CLCNKB (Hsa)
- Stk39 (serine/threonine kinase 39): implicated, TAS (Stk39<tm1Pawe>) PMID:28442491; TAS (Stk39<tm2.1Arte>) PMID:25994507; TAS (Stk39<tm1.2Slin>) PMID:20813865
